Relations of Homo sapiens SLC10A4 in MSigDB transcription factor motif sets, through Pathway Commons

SLC10A4 has its expression controlled by PDX1.